PRKCQ (protein kinase C theta)
Homo sapiens, KEA3, PhosD.All library

Content: substrates predicted by PhosD

Predicted substrates (391):
USP5, AURKA, RASGRP3, MET, DDR1, DNMT1, DICER1, ABL2, RHOQ, SH3GLB1, PRKAR1A, SH3GL1, ICAM3, PAK1, SRC, KHDRBS3, PTPRB, EPHA8, PPP2R3C, STAT5A, MAPK8, PRKCD, TYK2, FADD, CTTN,
SRPK1, RAPSN, KIT, PTPRO, PSMD9, RASGRF2, FLT3, PRKCQ, CSK, RAF1, ACTN1, TRAF4, ACVR1, NLRP4, RAP1A, MARK3, STAT3, ASAP2, HCLS1, FCGR1A, ATF3, PRKCB, HOMER3, IGF2BP3, MAGI2,
NCOR2, EPHA2, MAP3K4, TRAF5, MTOR, BRAP, TNIK, MAP3K8, ABI1, PARVG, TRIM26, OSTF1, EZR, MTA2, RGL2, AKT2, DDIT3, SORBS2, STAU2, CRK, SPTAN1, FYN, MAP3K1, PTPRK, SLA,
LYN, EPHB1, WAS, SASH1, CHD3, ILF3, GHR, RNF11, PSTPIP1, PTPRF, INPP5D, PRKCI, UBASH3B, GRB2, EPB42, RAP2B, NLRP2, TRAF6, LTK, ROCK1, GRAP2, RPS6KB1, PTK2, CHD7, CBL,
LATS1, STAU1, ZAP70, IL4R, LRIG1, NGFR, LRRK1, JUN, ICAM1, STK11, ERBIN, HLA-B, RET, MAP3K5, CHEK1, DHX9, SORBS1, PDGFRB, TEK, S100A9, EIF2AK2, BMI1, ATF4, NLRP3, FER,
ITSN2, TRIM21, TRIM40, ARHGEF6, ICAM2, IL7R, TERF1, SOS1, ALK, MNAT1, SPTBN1, HCK, RALGDS, RAC1, TRIM27, SORBS3, PACSIN3, CD19, PRKDC, NLRP1, NFKB2, PRKCG, LMTK1, BRCA1, SOCS1,
SNX18, STUB1, KDR, NTRK1, TRAF2, TRIP10, RAPGEF1, RPS3, NCOR1, CD2AP, IQGAP1, PIK3R1, SH3GL2, EZH2, CSNK1A1, MAP3K14, MAPK14, MAP3K11, CEBPD, CFLAR, CNTN2, PRKCE, PIK3CB, TRAF3, PRKAA1,
CEBPG, PTPRU, TGFBR1, CSNK2A1, CSF2RB, RASA1, NCK1, PARVB, CAPNS1, YES1, INPPL1, SHC1, MYBPC2, CD33, SRPK2, TNS3, RNF2, DGKZ, CREB3L3, RIPK2, FES, JUNB, CSF1R, TNFRSF10B, DBNL,
RNF126, IGSF8, HRAS, DVL2, RELB, IRAK1, PAX8, ATF2, CDK7, GORASP2, ABL1, CSNK1G2, GRAP, PRKACA, NFE2L2, MAFB, PTPN11, STRBP, USP39, MAP4K1, DROSHA, SBK1, SIX3, EIF2AK3, JAK2,
PDGFRA, FYB1, FNBP1, GAS7, L1CAM, CARD11, ERBB2, ARHGEF7, HNRNPU, DGKI, PTK2B, STAT5B, TNFRSF1A, PACSIN2, IRS1, ITK, BTK, CDK1, RELA, PTPRJ, NLRC4, EPHB2, MAPK9, IGF2BP2, RIPK1,
SRGAP2, TNFRSF10A, MYO1E, SMARCC1, CASP8, CDK2, JUND, FGFR2, HNRNPK, NHERF1, AIM2, BLNK, CRKL, CDKL2, CISH, GRB10, UBASH3A, AKT1, CEBPE, SH3KBP1, CDC42, FN1, KHDRBS1, EPOR, MAGI1,
STK39, PDZK1, FLNA, GRB14, CBLB, TRIM8, S100A8, PLCG1, SH3GL3, DNM2, APBB1, RNF10, JAK1, SIK2, BCL10, ROBO4, PIK3R2, PIK3CG, STAT1, BLK, PTK6, BIRC3, PRKCZ, MYL12A, WIPF1,
MSN, SMARCAD1, IKBKB, CDK3, SYK, JAK3, LCK, SPTA1, MAP3K13, LCP2, VCAM1, BCAR1, MAPK1, MAPK10, PTPRG, PLK1, IGF1R, ZEB2, LRRK2, SH3BP2, DDR2, PRKRA, PACSIN1, SH2B2, SH2D1A,
PAK3, MAP4K3, TRIM41, PDPK1, AXL, CEBPA, RASSF2, TOLLIP, PRKAR2A, VAV2, KHDRBS2, EGFR, SH2D3C, PLCG2, NCK2, ATR, PYCARD, PRKCA, CAPN1, GTPBP4, ITSN1, MALT1, CHD4, IKBKE, PLEC,
FLT1, EIF5B, STAP2, MTA1, KDM1A, PRKAR2B, MST1R, PIK3R3, WASL, PTPN6, RASSF5, PIK3CA, TRIM24, MEOX2, INSR, CYTH2, CYTH3, TBK1, TNS4, WNK4, FGR, MAP3K7, MAP3K3, VAV1, PAK2,
NFKB1, IGSF21, NCF4, CDK11B, FRS2, TGFBR2, SLA2, CHUK, MYD88, BCR, TARBP2, ASAP1, CSF2RA, DNMT3B, MYL6, MYH9
